cholesterol 7-alpha-monooxygenase activity
Bos taurus, Gene Ontology annotations

Catalysis of the reaction: cholesterol + O2 + reduced [NADPH--hemoprotein reductase] = 7alpha-hydroxycholesterol + H+ + H2O + oxidized [NADPH--hemoprotein reductase].

Identifier: GO:0008123
Synonyms: cholesterol 7-alpha-hydroxylase activity
Parent terms: is a steroid 7-alpha-hydroxylase activity; is a oxidoreductase activity, acting on paired donors, with incorporation or reduction of molecular oxygen, reduced flavin or flavoprotein as one donor, and incorporation of one atom of oxygen
Aspect: molecular function
Evidence codes: IBA biological aspect of ancestor; IEA electronic annotation

Genes annotated directly (1):
- CYP7A1 (cytochrome P450 family 7 subfamily A member 1): enables, IEA; IBA
